# PMC3470785-NIHMS377161-supplement-12.pdf-267-PSKH1 PSKH1

Organism: Homo sapiens
Source: Enrichr library Rummagene kinases
Set type: gene sets mined from supplementary tables of open-access papers
Resource: https://rummagene.com/

Genes (24):
- CNOT9 (CCR4-NOT transcription complex subunit 9)
- SLC5A3 (solute carrier family 5 member 3)
- MZT2A (mitotic spindle organizing protein 2A)
- GOSR2 (golgi SNAP receptor complex member 2)
- MZT2B (mitotic spindle organizing protein 2B)
- BICD2 (BICD cargo adaptor 2)
- SNRPB (small nuclear ribonucleoprotein polypeptides B and B1)
- PCNX1 (pecanex 1)
- DLAT (dihydrolipoamide S-acetyltransferase)
- LTBP4 (latent transforming growth factor beta binding protein 4)
- DYNC1LI2 (dynein cytoplasmic 1 light intermediate chain 2)
- GPX7 (glutathione peroxidase 7)
- WSCD1 (WSC domain sialate O sulfotransferase 1)
- MMP24 (matrix metallopeptidase 24)
- SRSF8 (serine and arginine rich splicing factor 8)
- CDKN1C (cyclin dependent kinase inhibitor 1C)
- KDM6B (lysine demethylase 6B)
- FBXL14 (F-box and leucine rich repeat protein 14)
- TSTD2 (thiosulfate sulfurtransferase like domain containing 2)
- SETD1B (SET domain containing 1B, histone lysine methyltransferase)
- TTC9 (tetratricopeptide repeat domain 9)
- MAPK8IP3 (mitogen-activated protein kinase 8 interacting protein 3)
- HOXA10 (homeobox A10)
- SEMA5A (semaphorin 5A)

Study: PMC3470785
